Organism: Homo sapiens
Source: miEAA, NPInter mature

microRNAs (7):
hsa-miR-1224-3p hsa-miR-1297 hsa-miR-26a-2-3p hsa-miR-26b-3p hsa-miR-425-3p hsa-miR-4465 hsa-miR-744-3p

microRNA set: NOP9
